Organism: Arabidopsis thaliana
Source: Gene Ontology annotations
Aspect: biological process
Evidence codes: IEA electronic annotation

Genes annotated directly (2):
- U5.10 (ncRNA): involved in, IEA
- U6-29 (ncRNA): involved in, IEA

GO term: formation of quadruple SL/U4/U5/U6 snRNP
Formation of a quadruple snRNP complex composed of the spliced leader (SL) RNA along with the U4/U6-U5 tri-snRNP complex. Interactions that may facilitate this include a duplex between the SL and U6 RNAs and interactions between the U5 RNA and the exon sequence at the 5' splice site within the SL RNA.
Identifier: GO:0000353
Parent terms: is a protein-RNA complex assembly; part of mRNA trans splicing, SL addition
